developmental growth
Danio rerio, Gene Ontology annotations

The increase in size or mass of an entire organism, a part of an organism or a cell, where the increase in size or mass has the specific outcome of the progression of the organism over time from one condition to another.

Identifier: GO:0048589
Parent terms: is a growth; part of developmental process
Child terms with annotated genes: multicellular organism growth (3); organ growth (23); tissue regeneration (96); developmental cell growth (40); synaptic assembly at neuromuscular junction (4); cardiac muscle tissue growth (12); developmental growth involved in morphogenesis (74)
Aspect: biological process
Evidence codes: IEA electronic annotation; IGI genetic interaction; IMP mutant phenotype

Genes annotated directly (16):
- agrp (agouti related neuropeptide): acts upstream of or within, IMP PMID:22245570; IGI with ZFIN:ZDB-MRPHLNO-130226-1 PMID:23869017; IGI with ZFIN:ZDB-MRPHLNO-130226-1, ZFIN:ZDB-MRPHLNO-130913-2 PMID:23869017
- chd3 (chromodomain helicase DNA binding protein 3): acts upstream of or within, IMP PMID:25533962
- cnot1 (CCR4-NOT transcription complex, subunit 1): acts upstream of or within, IMP PMID:25533962
- dpep2 (dipeptidase 2): acts upstream of or within, IMP PMID:25533962
- eys (EGF-like photoreceptor maintenance factor): involved in, IEA
- htt (huntingtin): acts upstream of or within, IMP PMID:31682806
- insra (insulin receptor a): acts upstream of or within, IMP PMID:18687786
- mrap2a (melanocortin 2 receptor accessory protein 2a): acts upstream of or within, IGI with ZFIN:ZDB-MRPHLNO-130226-1, ZFIN:ZDB-MRPHLNO-130913-2 PMID:23869017; IMP PMID:23869017
- nipblb (NIPBL cohesin loading factor b): acts upstream of or within, IGI with ZFIN:ZDB-MRPHLNO-131219-3, ZFIN:ZDB-MRPHLNO-160407-3 PMID:26206533
- pcgf1 (polycomb group ring finger 1): acts upstream of or within, IMP PMID:27442247
- plk4 (polo-like kinase 4 (Drosophila)): acts upstream of or within, IMP PMID:25344692
- setd5 (SET domain containing 5): involved in, IMP PMID:36613611
- smarcal1 (SWI/SNF related, matrix associated, actin dependent regulator of chromatin, subfamily a-like 1): acts upstream of or within, IMP PMID:20036229
- smc1a (structural maintenance of chromosomes 1A): acts upstream of or within, IGI with ZFIN:ZDB-MRPHLNO-131219-3, ZFIN:ZDB-MRPHLNO-160407-3 PMID:26206533
- stat5a (signal transducer and activator of transcription 5a): acts upstream of or within, IMP PMID:29246863
- taf1 (TAF1 RNA polymerase II, TATA box binding protein (TBP)-associated factor): acts upstream of or within, IMP PMID:31341187

Further genes annotated to more specific terms (191):
acanb acvr1ba adprhl1 akap12b anxa1a ap1g2 ap2a1 apoda.1 apoda.2 ascl1a axin1 bbs4 bglap bmpr2a cav1 cbsb ccn1 cdh2 cdh5 cdk9 celf1 chd4a chrna1 col10a1a col19a1
col4a5 col4a6 col6a3 cyfip1 dact2 dcaf13 dcc ddx20 ddx52 dkk1a doc2a dspa dspb dvl3a efhc2 erbb3b esco2 ezh2 faf1 fam53b fcho1 fcho2 fgf1a fgfr1a fhl2b
fn1a foxe1 fus fynb galnt2 gap43 gars1 gata3 gdpd5b gemin2 gemin5 ggt7 gja1b gmds grb14 grnb hapln1a hapln1b hdac1 hey2 hmmr hoxb13a hoxc13a hoxc13b hspa8
ier3ip1 igf1ra igf1rb il11a il11ra il1b impact insm1a isl1a isl2a jag1b katna1 kdm6bb kif26ba klf1 klf6a klhl12 kmt2d krt5 large1 larp7 lef1 llph lmo2 lrp5
mpzl1l msx1b mta2 mustn1a mustn1b myo10l1 myo10l3 myo9ab nanos3 nat8 ndrg4 nid2a ninj1 ninj2 nkx2-5 nos1 notch1b notch2 nphp4 nppa nppb npr1a npr2 npr3 nrn1a
nrn1la pdgfba pho pigp pleca plecb plxna3 plxnb1a plxnb1b pola2 pou5f3 ppp1cb ppp1cbl prrx1b ptpra rap1b rbbp4 rbbp7 robo3 runx1 ryk sall1a scfd1 scn8ab sema3d
sema5a sema5ba serpinh1b sirt1 smad2 smn1 sox2 spast ssna1 stat3 stk25a swap70b tardbpa tbx20 tbx5a tbxta thsd7aa tlcd3ba tmem108 tmem182a tmem67 tnn tpbg1b tppp2 trarg1a
tsku ttk ubap1 utp25 vangl2 vdac3 vwa1 wdr11 wnt11f2 wnt16 wnt4 wnt5b wrn yap1 ybx1 zeb2a
